# SOX30 (SRY-box transcription factor 30)

Organism: Homo sapiens
Source: ChEA3 tissue library, muscle
Content: genes co-expressed with the factor in samples of this tissue

Co-expressed genes (300):
DEGS1, MTHFD1L, TPGS2, TMED3, KDELR1, VANGL1, TMED9, UBE2Z, SLC16A2, GNB1, PTPN9, PRELID1, SIGMAR1, TPD52L2, FKBP1A, TOR1A, GNAI2, ATF6B, RHOC, CLBA1, PEF1, ELF4, RAB5C, SIPA1L1, PPP1R18,
ARF3, YARS1, ATP1B3, DAP, MAGED1, TFG, SH3GL1, PGRMC1, ACOT7, RAG1, ATP6AP2, KCTD10, DNAL4, MARVELD1, RAB3B, USB1, AP3S1, SEPTIN8, GORASP2, FCHSD1, AK8, CFL1, NRSN2, RUSF1, MTPN,
TMEM214, RGS7, SEMA4F, SF3B2, FBLIM1, TAGLN2, ACTR2, PMM1, KDELR2, SCAMP2, ASIC1, RIC8A, ZYX, SHKBP1, CARS1, PYCR1, JADE3, YWHAB, FUCA2, TRIM11, SYDE1, MYD88, RNF182, CDC42EP1, SRGAP2C,
ARL2BP, AFAP1, CAP1, BAX, APMAP, SH3BP4, GLT8D1, HM13, RCN2, GANAB, SLC7A1, SHISA5, CDK2AP1, ARPC5, HACD3, CANT1, RAB35, RUMY1, CMTM6, APH1A, GMDS, TMEM50A, TSEN34, ARHGDIA, SDSL,
NUS1, ELOVL1, CHTF8, ADSS2, SLC35A5, RP11-989E6.13, WDR1, EIF3D, RHOA, KIF3C, APEX2, C11orf24, SEC61A1, ZSWIM2, DDOST, SPATA31H1, VASP, ARSB, ALG2, NCSTN, YKT6, UBE2J1, SNAPC2, DBN1, SLC39A7,
CDR2L, CERS2, EXT2, AP2M1, IMPDH1, SEC24D, COL6A4P1, PFN1, YWHAH, GNA12, ARCN1, RP11-550F7.1, RP11-722G7.1, PHETA2, PI4K2A, TLCD1, ARPC4, PRR13, IL19, SLC35B2, KCTD1, TTC8, SLC71A2, TRAF7, POFUT2,
KCTD5, RNPEP, SNX7, NAT14, MINPP1, SMARCE1, PNMA1, PARVA, SCAMP4, DNAH5, VSTM5, PHF23, WIPF2, ATG13, ZDHHC9, AIDA, UBE2Q1, SLC25A43, LDOC1, RTN3, TRIM27, LRRC59, GALNT10, ACLY, SMKR1,
KCNU1, ULBP1, FNDC4, NDST1, GNG12, KCTD20, PRAF2, DCTN5, NADSYN1, SLC25A1, ZNF300, KIAA1549L, EFEMP2, SRSF9, SPRING1, GARS1, SLC35C1, XBP1, GSS, PHGDH, VAMP7, ARF4, CSK, PDCD6IP, SHLD2P3,
TOM1L1, RPSA, SARS1, SHLD2P1, CLPTM1L, MBOAT2, MYDGF, MON1B, KLF16, ANKS6, FBXW9, SLC35A2, PEA15, APRT, DOCK7, AP3B1, CNN2, H2BW2, PCGF2, DCTD, CSTF2, CHST14, RAB36, RBM15B, TLCD3A,
DPM2, LASP1, MSN, SLC35G1, IFT56, RAB34, GRB2, SND1, SNX17, ASNS, ZC3H7B, COL1A2, LRRC42, ARF6, TRIP6, TOMM34, CERCAM, TP53, RAP1B, C5orf15, PLOD1, CDR2, B3GAT3, PDIA3, CERS5,
MCUB, SRGAP2B, MEN1, NT5C3B, SSR2, SEC23B, YWHAZ, TXNDC12, SMG9, KDELR3, GDI1, BASP1, DCLRE1B, SSH1, ATOSB, TGFB1I1, LOXL1, PRCP, RBBP8, TOP6BL, SH3PXD2B, SEPTIN2, ARFIP2, PIAS3, TRAM1,
KIAA0753, AGBL2, PCK2, SRP72, PYGL, STX5, SLBP, GPRIN1, SEC63, APOBEC3C, PRKCSH, GMPPA, MANBAL, B4GALT4, PTMS, ZSCAN12P1, CHPF2, STX2, FKBP1B, DNAJC10, ARHGAP23, GFUS, SH3BGRL, RGS19, AP1S1
